# TG(18:1(11Z)/20:4(5Z,8Z,11Z,14Z)/20:3(5Z,8Z,11Z))

Organism: Homo sapiens
Source: Harmonizome dataset HMDB Metabolites of Enzymes
Set type: metabolite
Association: protein-metabolite associations by manual literature curation
Measurement: association by literature curation

Genes (34):
APOA1 APOA4 APOA5 APOB APOC3 APOE CD36 CEL CES1 CETP CPT1A CPT1B CPT2 DGAT1 DGAT2 LIPA LIPC LIPE LIPF LIPG LPL MGLL MOGAT1 MOGAT2 MOGAT3
MTTP P4HB PLB1 PNLIP PNLIPRP1 PNLIPRP2 PNPLA3 PNPLA4 SLC27A1

Link: http://www.hmdb.ca/metabolites/HMDB49474
